hydrops-lactic acidosis-sideroblastic anemia-multisystemic failure syndrome
Homo sapiens, GenCC gene-disease validity submissions

Identifier: MONDO:0014869

Genes (1):
- LARS2 (leucyl-tRNA synthetase 2, mitochondrial): limited (autosomal recessive, Ambry Genetics); strong (autosomal recessive, Labcorp Genetics (formerly Invitae)) PMID:26537577 PMID:32442335; strong (autosomal recessive, PanelApp Australia) PMID:23541342 PMID:26537577
